bronchiectasis and nasal polyposis
Homo sapiens, GenCC gene-disease validity submissions

Identifier: MONDO:0975835

Genes (1):
- WFDC2 (WAP four-disulfide core domain 2): strong (autosomal recessive, PanelApp Australia) PMID:38626355
